Organism: Homo sapiens
Source: Enrichr library BioPlex 2017
Set type: proteins that physically interact with the named protein or belong to its complex
Resource: http://bioplex.hms.harvard.edu/

Genes (43):
ADARB1, ADGRE2, ALG6, B4GALT7, BACE2, BET1, CYP2C9, EXTL3, FDFT1, GLT8D1, GNB2, GPHRA, GPRC5B, HMOX1, IPPK, JPH1, LEMD2, LPAR1, MFSD8, MT-ND5, MTCH2, NAGPA, NDUFB8, NNT, NRAS,
PIGG, POTEF, SERINC1, SLC29A1, SYNGR2, TMEM120B, TMEM171, TMEM223, TMPPE, TNFSF8, TPST1, TSPAN15, UPK1A, VDAC3, YIPF3, YIPF6, ZDHHC18, ZDHHC21

Gene list: CD97
